Organism: Arabidopsis thaliana
Source: Gene Ontology annotations
Aspect: biological process
Evidence codes: IMP mutant phenotype

Genes annotated directly (1):
- NAC101 (NAC-domain protein 101): involved in, IMP PMID:20952636

Further genes annotated to more specific terms (6):
AT2G41770, KOB1, AT5G06610, RAC10, SFR6, AT3G57420

GO term: regulation of cell wall macromolecule metabolic process
Any process that modulates the rate, frequency or extent of cell wall macromolecule metabolism. Cell wall macromolecule metabolic processes are the chemical reactions and pathways involving macromolecules forming, or destined to form, part of the cell wall. A cell wall is a rigid or semi-rigid envelope lying outside the cell membrane of plant, fungal and most prokaryotic cells, maintaining their shape and protecting them from osmotic lysis.
Identifier: GO:0010981
Parent terms: is a regulation of macromolecule metabolic process
Regulates: regulates cell wall macromolecule metabolic process
Child terms with annotated genes: regulation of plant-type cell wall cellulose biosynthetic process (6)
